Organism: Rattus norvegicus
Source: Rat Genome Database Pathway Ontology annotations
Evidence codes: ISO sequence orthology

Genes annotated directly: ISO from SMPDB (39):
- Map3k1 (mitogen-activated protein kinase kinase kinase 1)
- Mapk1 (mitogen activated protein kinase 1)
- Prkacb (protein kinase cAMP-activated catalytic subunit beta)
- Hras (HRas proto-oncogene, GTPase)
- Mapk8 (mitogen-activated protein kinase 8)
- Nfkb1 (nuclear factor kappa B subunit 1)
- Pard6a (par-6 family cell polarity regulator alpha)
- Creb1 (cAMP responsive element binding protein 1)
- Jun (Jun proto-oncogene, AP-1 transcription factor subunit)
- Map2k6 (mitogen-activated protein kinase kinase 6)
- Akt1 (AKT serine/threonine kinase 1)
- Elk1 (ETS transcription factor ELK1)
- Chuk (component of inhibitor of nuclear factor kappa B kinase complex)
- Bad (BCL2-associated agonist of cell death)
- Mapk11 (mitogen-activated protein kinase 11)
- Ikbkb (inhibitor of nuclear factor kappa B kinase subunit beta)
- Map2k7 (mitogen activated protein kinase kinase 7)
- Arhgef7 (Rho guanine nucleotide exchange factor 7)
- Rapgef3 (Rap guanine nucleotide exchange factor 3)
- Gnb1 (G protein subunit beta 1)
- Adcy2 (adenylate cyclase 2)
- Nfkbia (NFKB inhibitor alpha)
- Adora2a (adenosine A2a receptor)
- Pik3ca (phosphatidylinositol-4,5-bisphosphate 3-kinase, catalytic subunit alpha)
- Atf2 (activating transcription factor 2)
- Nfkb2 (nuclear factor kappa B subunit 2)
- Gng12 (G protein subunit gamma 12)
- Prkcz (protein kinase C, zeta)
- Gnas (GNAS complex locus)
- Pak1 (p21 (RAC1) activated kinase 1)
- Map3k4 (mitogen activated protein kinase kinase kinase 4)
- Adora2b (adenosine A2B receptor)
- Braf (B-Raf proto-oncogene, serine/threonine kinase)
- Cdc42 (cell division cycle 42)
- Rapgef2 (Rap guanine nucleotide exchange factor 2)
- Pdpk1 (3-phosphoinositide dependent protein kinase-1)
- Rap1a (RAP1A, member of RAS oncogene family)
- Map2k2 (mitogen activated protein kinase kinase 2)
- Rps6ka1 (ribosomal protein S6 kinase A1)

Pathway: adenosine signaling pathway
Adenosine signaling is involved in the regulation of several physiological processes. It uses four receptors of the GPCR family that activate the Gaphas or Galphai types of G proteins to increase or decrease the levels of cAMP. The adenosine receptors are a class of purinergic or purinoreceptors.
Identifier: PW:0000998
Parent terms: is a nucleoside and nucleotide mediated signaling pathway
